Organism: Arabidopsis thaliana
Source: Plant Cistrome DAP-seq (O'Malley et al. 2016)
Assay: DAP-seq on PCR-amplified, unmethylated leaf genomic DNA
Peaks: 925
Target rule: peak summit from 1,000 bp upstream to 200 bp downstream of the gene start

Genes with a peak near their start (264):
AT5G23710, AT5G10340, AT3G55252, AT5G24940, AT1G20220, AT1G20170, AT2G33300, SLK2, AT4G10596, G3Pp2, AT5G24210, AT1G49310, AT4G00893, AT5G17847, PRN, AT5G15570, AT2G32600, AT3G49440, AT2G34030, PHS1, MC9, AT1G55450, AT3G01322, AT1G73340, AT2G39790,
EC1.2, WHY1, GSTF7, CEP1, CFM3A, PWD, AT3G04330, AT4G14480, ISA1, DBR1, AT1G53100, CYP96A1, CSLB01, AT5G37210, AT4G39670, AT1G55460, AT1G19470, AT3G51325, AT4G10820, PRXCA, MS2, AT3G44006, ACT1, AT1G16080, AT5G18910,
AT3G51730, CYN, AT4G34330, AT5G11370, AT3G12190, AT5G11360, AT2G35430, AT3G60050, AT2G36695, PDLP8, ETR2, AT3G57790, AT1G29120, emb2731, AT3G13672, AT2G15345, ECHIA, AT2G05360, ABCI1, AT4G15150, UGT76C1, ChiC, CALS1, BIP3, AT2G29040,
AT1G53550, AT3G19790, AT3G26540, AT4G21260, PRR5, U6-29, ABAP1, AT5G18920, AT5G45530, AT1G53110, SAUR24, AT5G60260, CRK13, A/N-InvB, ABCA3, AT5G60270, AT5G46490, NRPD1A, AT5G60730, LOG5, AT3G47180, ACS2, ERF5, AT4G09970, RBOHB,
AT5G39390, AT4G15040, AT1G56540, AT3G10320, AT1G03740, NACA5, BHLH100, AT4G37860, AT4G18100, AT2G01023, AT5G18990, AT5G17850, AT3G58420, AT3G49051, AT3G48210, AT3G60780, AT1G15330, AT2G29250, AT3G46800, AT3G60770, AT4G30730, WRKY47, AIRP1, PHE1, AT2G22520,
MIR864, AT1G19860, AT5G11730, AT5G03944, WRKY75, EMB2369, AT3G41761, AT4G27900, AT4G29110, AT1G16690, PHT1;2, BCS1, AT2G43930, BAG2, AT5G49470, AT5G52420, AT3G28570, AT4G00560, AT4G31330, CYP71B34, AT4G39345, AT1G68526, AT2G41415, AT3G17570, PPH,
AT2G21920, LTI30, AT1G55265, AT4G05260, AT2G37195, RABB1a, AT3G13677, AT5G36260, AT1G72760, RLM1, TRXF2, CYP86C3, AT3G53940, AT1G20520, AT2G47790, AT1G20180, AT4G09120, AT1G22700, NAC049, AT3G51320, AT1G72290, MGD1, AT4G26701, AT2G37190, HIS4,
AT1G79150, ADAP, AT1G75510, AT3G23350, GSTF12, LCR38, AT5G01070, AT3G60110, AT1G02670, HIR2, AT5G08430, AT5G11840, AT2G47010, AT2G21760, AT2G08986, AT2G40450, TPS10, AT1G19390, AT2G38730, SAG12, AT4G22785, AT1G63110, AT3G15040, AT5G13810, AGL86,
AT5G01215, AT5G40300, AT1G23350, AT1G80150, AT1G18980, AT4G20000, SCRL25, AT4G25020, AT4G19820, RL5, sks14, AT2G18193, AT2G32050, AT1G76240, AT2G07687, AT3G20220, AT5G47229, AT5G16660, AT3G49305, PLP3a, AT5G51140, PTEN1, CYP705A8, AT1G08040, MLH1,
AT4G29560, THH1, AT2G01010, UGT71C2, AT3G14200, POLGAMMA1, CIP1, AT3G21781, AT3G26880, HA8, DRP4A, AT5G38386, AT3G46260, AT1G33530, PDK1, AT1G29880, AT5G57760, AT3G13010, AT1G61880, AT5G44990, AT5G26114, AT1G50070, GAD5, AT5G28320, AT5G17830,
SAUR20, AT1G50870, AT4G32800, ABCI16, ML3, ERO1, RFC1, AT4G38870, AT1G43010, AT1G18960, PPR336, AT3G28510, AT1G62820, AT2G04020

Regulon: NAC038 binding targets
Family: NAC
Product: NAC domain containing protein 38
GEO sample: GSM1925545
